immune response-regulating signaling pathway
Homo sapiens, Harmonizome dataset GO Biological Process Annotations 2015

The cascade of processes by which a signal interacts with a receptor, causing a change in the level or activity of a second messenger or other downstream target, and ultimately leading to the activation, perpetuation, or inhibition of an immune response. (Gene Ontology, GO_0002764)

Link: http://amigo.geneontology.org/amigo/term/GO:0002764
Set type: biological process

Genes (402):
ABI1, ABL1, ACTB, ACTG1, ACTR2, ACTR3, ADAM8, AGO1, AGO2, AGO3, AGO4, AKT1, AKT1S1, ARPC1A, ARPC2, ARPC3, ARPC5, ATF1, ATF2, BAD, BAIAP2, BAX, BCAR1, BCL10, BCL2,
BIRC2, BIRC3, BLK, BMX, BRK1, BTC, BTK, BTLA, BTN3A1, C3AR1, C5AR1, CACNB3, CACNB4, CARD11, CARD9, CARMIL2, CASP8, CASP9, CD14, CD19, CD24, CD247, CD28, CD36, CD38,
CD3D, CD3E, CD3G, CD4, CD40, CD79A, CD79B, CD80, CD86, CDC42, CDK1, CDKN1A, CDKN1B, CFL1, CHUK, CLEC7A, CNPY3, COLEC12, CR1, CR2, CREB1, CRK, CSK, CTLA4, CTSB,
CTSH, CTSK, CTSL, CTSS, CYFIP2, CYLD, DMBT1, DOCK1, DUSP3, DUSP4, DUSP6, DUSP7, EGF, EGFR, ELK1, ELMO1, ELMO2, ENAH, ERBB2, ERBB3, ERBB4, EREG, FADD, FCER1A, FCER1G,
FCGR1A, FCGR1BP, FCGR2A, FCGR3A, FCGRT, FCN1, FER, FFAR2, FGF1, FGF10, FGF16, FGF17, FGF18, FGF19, FGF2, FGF20, FGF22, FGF23, FGF3, FGF4, FGF5, FGF6, FGF7, FGF8, FGF9,
FGFR1, FGFR2, FGFR3, FGFR4, FGR, FOS, FOXO1, FOXO3, FOXO4, FOXP3, FRS2, FYB1, FYN, GAB1, GAB2, GATA3, GPLD1, GRAP2, GRB2, GSK3A, GSK3B, HBEGF, HCK, HLA-DPA1, HLA-DPB1,
HLA-DQA2, HLA-DQB1, HLA-DQB2, HLA-DRA, HLA-DRB1, HLA-DRB3, HLA-DRB4, HLA-DRB5, HLA-G, HRAS, HSP90AA1, HSP90AB1, HSP90B1, HSPD1, IFIH1, IKBKB, IKBKE, IKBKG, IL20RB, INPP5D, IRAK1, IRAK2, IRAK3, IRAK4, IRF3,
IRF7, IRS1, IRS2, ITCH, ITGAM, ITGB2, ITK, ITPR1, ITPR2, ITPR3, JUN, KIR2DL1, KIT, KITLG, KL, KLB, KLHL6, KRAS, LAT, LAT2, LAX1, LBP, LCK, LCP2, LGMN,
LILRB1, LIME1, LIMK1, LSM14A, LY96, LYN, MALT1, MAP2K1, MAP2K2, MAP2K3, MAP2K4, MAP2K6, MAP2K7, MAP3K1, MAP3K7, MAPK1, MAPK10, MAPK11, MAPK14, MAPK3, MAPK7, MAPK8, MAPK9, MAPKAP1, MAPKAPK2,
MAPKAPK3, MARCO, MAVS, MDM2, MEF2A, MEF2C, MICB, MLST8, MNDA, MOV10, MS4A2, MTOR, MYD88, MYH2, MYO10, MYO1C, MYO1G, NCK1, NCKAP1, NCKAP1L, NCKIPSD, NFAM1, NFATC1, NFATC2, NFATC3,
NFKB1, NFKB2, NFKBIA, NFKBIB, NOD1, NOD2, NR4A1, NRAS, NRG1, NRG2, NRG4, OTULIN, PAG1, PAK1, PAK2, PAK3, PDE4B, PDE4D, PDGFA, PDGFB, PDGFRA, PDGFRB, PDPK1, PELI1, PELI2,
PGLYRP1, PGLYRP2, PGLYRP3, PGLYRP4, PHLPP1, PHLPP2, PIGR, PIK3AP1, PIK3C3, PIK3CA, PIK3CB, PIK3CD, PIK3R1, PIK3R2, PIK3R4, PLA2G6, PLCG1, PLCG2, PLD2, PLEKHA1, PLPP4, PPP2R5D, PPP3CA, PPP3CB, PPP3R1,
PRKCB, PRKCD, PRKCE, PRKCQ, PRKD2, PSEN1, PSEN2, PTEN, PTK2, PTPN11, PTPN6, PTPRC, RAC1, RAF1, RASGRP1, RBCK1, REG3G, RELA, RFTN1, RICTOR, RIGI, RIPK1, RIPK2, RIPK3, RNF31,
RPS27A, RPS6KA1, RPS6KA2, RPS6KA3, RPS6KA5, RPS6KB2, S100A14, SARM1, SH2B2, SHC1, SKAP1, SLA2, SOS1, SPG21, SRC, STK11, STOML2, SYK, TAB1, TAB2, TAB3, TANK, TBK1, TEC, THEM4,
THEMIS, THEMIS2, THY1, TICAM1, TIRAP, TLR1, TLR10, TLR2, TLR3, TLR4, TLR5, TLR6, TLR7, TLR8, TLR9, TNFAIP3, TNFRSF21, TNIP1, TNIP2, TNIP3, TNRC6A, TNRC6B, TNRC6C, TRAF3, TRAF6,
TRAT1, TRIB3, TRIL, TRIM5, TSC2, TXK, UBA52, UBB, UBC, UBE2D1, UBE2D2, UBE2D3, UBE2N, UNC93B1, VASP, VAV1, VAV2, VAV3, WAS, WASF2, WASL, WIPF1, WIPF2, WIPF3, YES1,
YWHAB, ZAP70
